# asymmetric neuroblast division

Organism: Rattus norvegicus
Source: Gene Ontology annotations
Aspect: biological process
Evidence codes: IEA electronic annotation; ISO sequence orthology; ISS sequence or structural similarity

The process resulting in the physical partitioning and separation of a neuroblast into two daughter cells with different developmental potentials.

Genes annotated directly (3):
- Arhgef2 (Rho/Rac guanine nucleotide exchange factor 2): involved in, ISS; ISO
- Sox5 (SRY-box transcription factor 5): involved in, IEA; ISO
- Tead3 (TEA domain transcription factor 3): involved in, ISO

Further genes annotated to more specific terms (3):
Dock7 Rab10 Fgf13

Identifier: GO:0055059
Parent terms: is a asymmetric cell division; is a cell fate commitment; is a neuroblast division
Child terms with annotated genes: establishment or maintenance of neuroblast polarity (3)
